mitochondrial DNA depletion syndrome 19
Xenopus tropicalis, Alliance of Genome Resources disease annotations

A mitochondrial DNA depletion syndrome that has material basis in compound heterozygous mutation in the SLC25A10 gene on chromosome 17q25.3.

Identifier: DOID:0070450
Synonyms: MTDPS19; SLC25A10-RELATED CONDITION
Parent terms: is a autosomal recessive disease; is a mitochondrial DNA depletion syndrome
Evidence codes: IEA electronic annotation

Associated genes (1):
- slc25a10 (solute carrier family 25 member 10): implicated via orthology, IEA based on SLC25A10 (Hsa)
